Organism: Homo sapiens
Source: Probes & Drugs

Targets (5):
- RAB9A (RAB9A, member RAS oncogene family): biochemical pActivity 5.4
- PHKA2 (phosphorylase kinase regulatory subunit alpha 2): biochemical pActivity 4.6
- PKM (pyruvate kinase M1/2): biochemical pActivity 4.7
- NPC1 (NPC intracellular cholesterol transporter 1): biochemical pActivity 5.8
- RORC (RAR related orphan receptor C): biochemical pActivity 4.95

Compound: PD229700
